Set: MP_REDUCED_LINEAR_VESTIBULAR_EVOKED_POTENTIAL
Species: Mus musculus
Database: MSigDB 2026.2.Mm, Mammalian Phenotype Ontology
Description: reduction of the biphasic response elicited by linear acceleration transients (usually jerk pulses to an animal's head)
Exact source: MP:0004814

Members (14):
- Espn (espin)
- Slc4a11 (solute carrier family 4, sodium bicarbonate transporter-like, member 11)
- Mbp (myelin basic protein)
- Wnt1 (WNT family member 1)
- Sptbn4 (spectrin beta, non-erythrocytic 4)
- Atp2b2 (ATPase, Ca++ transporting, plasma membrane 2)
- Coch (cochlin)
- Grxcr2 (glutaredoxin, cysteine rich 2)
- Myo6 (myosin VI)
- Grid2 (glutamate receptor, ionotropic, delta 2)
- Ctnna2 (catenin alpha 2)
- Clrn1 (clarin 1)
- Qki (quaking, KH domain containing RNA binding)
- Ush1g (USH1 protein network component sans)
